Organism: Drosophila melanogaster
Source: Gene Ontology annotations
Aspect: biological process
Evidence codes: IMP mutant phenotype

Genes annotated directly (1):
- CG10939 (uncharacterized protein): involved in, IMP PMID:31364377

Further genes annotated to more specific terms (1):
pHCl-2

GO term: regulation of renal system process
Any process that modulates the frequency, rate or extent of a system process, a multicellular organismal process carried out by the renal system.
Identifier: GO:0098801
Parent terms: is a regulation of system process
Regulates: regulates renal system process
Child terms with annotated genes: regulation of renal water transport (1)
